# Paragangliomas 1

Organism: Homo sapiens
Source: Enrichr library Rare Diseases GeneRIF Gene Lists
Set type: genes associated with a disease
Resource: https://www.ncbi.nlm.nih.gov/gene/about-generif

Genes (173):
PGR, TNF, SLC18A2, PRDM16, APOBEC3A, CHGA, PTBP1, ADCYAP1R1, KMT2D, FBXW7, UTS2R, BAP1, CDKN2A, EGLN3, TERT, SLC7A5, PTGS2, BIRC5, ELAVL1, ATRX, SOD1, LGALS3, EPOR, PHOX2B, UTS2,
EPO, MYCN, COL18A1, CEP162, CPE, MIR183, NGFR, IDH1, SDHAF2, SLC67A1, RGS6, HIF1A, MIR210, VGF, MYRIP, MIR15A, KDR, SDHAF3, ISCU, DRD2, EPAS1, SPP1, PNMT, BRAF, SMIM3,
SSTR3, PLAGL1, PAX8, LONP1, MITF, BRK1, ADCYAP1, CDKN2B, MTA1, STMN1, USP10, RPS6KB2, KIF1B, FLT1, SLC6A2, ARHGAP36, POU5F1, PRDM2, MAOA, MIR96, CCND1, SNCA, IL13RA2, IGF1R, HSD17B10,
GRIN2B, FGF2, REG4, MEN1, RAC1, UCN3, FARP1, GHRL, NPY2R, CRHR1, INHA, PTX3, VCL, SOD2, ADIPOQ, VEGFA, CDC42, EGLN1, SDHB, MAX, KCNJ5, RPS6KB1, SLC7A8, IDH2, UCP1,
STAT3, ELAVL4, CDKN1C, KAT2B, ATOH1, SNAI1, SDHA, MIR101-1, PTEN, SYP, IRF3, SOX10, SLC9A5, ARHGEF1, NPY1R, MYO5B, CUL1, CRHR2, MLANA, SST, PRLHR, PTTG1, HRAS, ADRB3, IGF2,
TH, ADM2, SDHD, NF1, SLC18A1, GATA3, VCAM1, FSHR, CTSK, MIR182, MIR16-1, NKX2-1, TWIST1, TP53, MLPH, MYC, CDKN2C, MDH2, LEPR, EGFR, ADIPOR1, NME1, RET, STMN2, SMTN,
TMEM127, SSTR2, EGLN2, PRLH, VHL, SDHAF1, CDKN1B, MTOR, FGF21, SOX9, SCG2, FH, GLMN, FGFR1, CNTN4, ZNF367, RBX1, RWDD3, SDHC, HSP90AA1, ERBB2, BCL2, MIR195
